osteopetrosis
Caenorhabditis elegans, Alliance of Genome Resources disease annotations

An osteosclerosis that has material basis in lack of bone resorption which results in abnormally hard and brittle bones.

Identifier: DOID:13533
Synonyms: Albers Schoenberg disease; Albers Schonberg Disease; Albers Schönberg disease; Congenital Osteopetrosis; marble bone; Marble Bone Disease
Parent terms: is a osteosclerosis
Child terms with annotated genes: CSF1R-related brain malformation and osteopetrosis (2); autosomal dominant osteopetrosis 2 (1); autosomal recessive osteopetrosis 5 (1); autosomal recessive osteopetrosis 3 (3); autosomal recessive osteopetrosis 1 (5); autosomal recessive osteopetrosis 4 (1); autosomal recessive osteopetrosis 6 (1)
Evidence codes: IEA electronic annotation

Associated genes (9):
- abts-4 (Anion exchange protein): implicated via orthology, IEA based on SLC4A2 (Hsa)
- cah-3 (Putative carbonic anhydrase 3): implicated via orthology, IEA based on CA2 (Hsa)
- cah-5 (Putative carbonic anhydrase 5): implicated via orthology, IEA based on CA2 (Hsa)
- cah-6 (Carbonic anhydrase): implicated via orthology, IEA based on CA2 (Hsa)
- clh-5 (Chloride channel protein): implicated via orthology, IEA based on GEF1 (Sce)
- clh-6 (Chloride channel protein): implicated via orthology, IEA based on clcn7 (Dre)
- cup-14 (RUN domain-containing protein;Rubicon Homology domain-containing protein): implicated via orthology, IEA based on PLEKHM1 (Hsa)
- hlh-30 (Helix-loop-helix protein 30): implicated via orthology, IEA based on Mitf (Mmu)
- lrk-1 (Leucine-rich repeat serine/threonine-protein kinase 1): implicated via orthology, IEA based on Lrrk1 (Mmu)

Further genes annotated to more specific terms (8):
C24A3.1 cup-15 unc-32 ver-1 ver-3 vha-5 vha-6 vha-7
